Organism: Xenopus tropicalis
Source: Alliance of Genome Resources disease annotations
Evidence codes: IEA electronic annotation

Associated genes (1):
- tcf12 (transcription factor 12 (HTF4, helix-loop-helix transcription factors 4)): implicated via orthology, IEA based on TCF12 (Hsa)

Disease: craniosynostosis 3
A craniosynostosis that has material basis in heterozygous mutation in the TCF12 gene on chromosome 15q21.
Identifier: DOID:0061011
Synonyms: coronal craniosynostosis; CRS3; TCF12-RELATED CRANIOSYNOSTOSIS
Parent terms: is a autosomal dominant disease; is a craniosynostosis
